LUZINDOLE
Homo sapiens, DGIdb

Targets (7):
- CYP1A2 (cytochrome P450 family 1 subfamily A member 2): DTC
- CYP2C19 (cytochrome P450 family 2 subfamily C member 19): DTC
- CYP3A4 (cytochrome P450 family 3 subfamily A member 4): DTC
- HPGD (15-hydroxyprostaglandin dehydrogenase): DTC
- MTNR1A (melatonin receptor 1A): inhibitor; GuideToPharmacology
- MTNR1B (melatonin receptor 1B): inhibitor; GuideToPharmacology
- RGS4 (regulator of G protein signaling 4): DTC
